GO term: regulation of cell cycle G2/M phase transition
Species: Xenopus tropicalis
Database: Gene Ontology annotations
Description: Any signaling pathway that modulates the activity of a cell cycle cyclin-dependent protein kinase to modulate the switch from G2 phase to M phase of the cell cycle.
Identifier: GO:1902749
Parent terms: is a regulation of cell cycle phase transition
Regulates: regulates cell cycle G2/M phase transition
Child terms with annotated genes: regulation of G2/M transition of mitotic cell cycle (35); regulation of G2/MI transition of meiotic cell cycle (6); negative regulation of cell cycle G2/M phase transition (30); positive regulation of cell cycle G2/M phase transition (5)
Aspect: biological process
Evidence codes: IBA biological aspect of ancestor

Genes annotated directly (1):
- nek10 (NIMA-related kinase 10): involved in, IBA

Further genes annotated to more specific terms (36):
abraxas1 aurkb aven babam1 babam2 brca1 brcc3 cdc25a cdc25b cdc25c cdc6 cdk1 cenpf chfr clspn donson dtl dyrk3 gpr132 hus1 miip mre11 nabp2 nbn orc1
pkmyt1 plk1 rad17 stk35l ticrr topbp1 uimc1 wee1 XB5832479 zfyve19 znf830
